# PIM1 (Pim-1 proto-oncogene, serine/threonine kinase)

Organism: Homo sapiens
Source: KEA3, BioGRID 2021 library
Content: binding partners from BioGRID

Interacting proteins (62):
ABCB1, APP, ATM, BAD, BANP, BEND7, BIRC3, CBX1, CBX3, CDC20, CDC25A, CDC34, CDKN1A, CYP11B2, DAPK1, DCAF15, DCAF4, DCP1A, DCP1B, DDR1, DDX6, EDA, EDC3, EGFR, ELAVL1,
FBXO7, FH, FXR2, FZR1, H3-3A, H3C14, HEXIM2, HSP90AA1, HSPA4, MAPK3, MARK3, MAX, MDM2, MYC, NFATC1, NHLH1, NOS2, NUMA1, PIAS1, PIAS3, PIK3CB, PIM1, PIM2, PIN1, PPP2CA,
PPP2R5B, PRKDC, SENP1, SHMT1, SKP2, SND1, SNX6, TAOK2, TFPT, UBE2I, XPO1, ZBTB1
